microRNA set: radial glia guided migration of cerebellar granule cell (GO:0021933)
Species: Mus musculus
Database: miEAA, GO Annotations indirect mature

microRNAs (9):
mmu-miR-149-5p, mmu-miR-17-5p, mmu-miR-324-3p, mmu-miR-3064-3p, mmu-miR-665-3p, mmu-miR-693-5p, mmu-miR-297a-5p, mmu-miR-26a-5p, mmu-miR-3058-5p
